Organism: Homo sapiens
Source: ChEA3 tissue library, prostate
Content: genes co-expressed with the factor in samples of this tissue

Co-expressed genes (300):
RP11-551L14.4 DRC8 CD84 CASP16P FAM186A SOX6 RP11-849H4.2 BCO2 SLC18A1 SYT2 CD226 SNX29P2 CCDC148 CDKL3 INSYN2A PDZD7 HNRNPA1P40 ADH4 RP3-499B10.3 ANKS4B LPAL2 TATDN1P1 LRMDA VTI1A PPP2R2B
RP11-455G16.1 ANKLE1 FOXL2NB MS4A2 TVP23A AC109486.1 DCDC1 BBIP1 HERC2P8 AL353898.1 KIR3DX1 AF111168.1 CFAP97D1 LINC02898 HERC2P5 DIP2C-AS1 RP11-203I2.2 TMC2 DNAJC24 RPL21P23 ESR2 RP11-646I6.3 WFDC11 RPS2P45 BEST3
CFL1P1 SCART1 MYO18A CACNB2 HYPK SLC14A2 NECTIN4-AS1 AMN1 FTLP6 TCF23 AK3P5 CDC20B RP11-9J18.1 ACSM6 KATNAL2 AL645728.1 ACBD7 AC156455.2 CIMAP1A MDM4 IBA57 SYT15 SPATA17 BTBD18 ZNF660
GSG1 AC073657.1 HLA-L ODF2L NIBAN3 TSSC2 GNRHR2 RP11-402K9.1 RP1L1 RD3 RP11-351O1.4 AL023875.1 C4BPB ZNF19 TSPAN10 CTD-3236F5.1 RABGAP1L AC007326.1 FFAR4 ZNF200 OLA1P3 AC107081.1 AKR1B15 H2AZP4 DYNAP
CFAP70 AC008072.1 CCNJP2 SLC25A39P1 CHP2 CTCFL TESPA1 SLC7A14 KLHL33 ACOT11 GPLD1 HTN3 GPR82 MYO15A SLFN12L INO80C RP11-111M22.2 PAAF1 STRC FRA10AC1 RP11-380G5.3 PPP5D1P KLRK1 ZNF37BP VENTX
AC009060.1 CTC-281F24.3 STK33 ACSM2B PRDM7 PIPOX ZNF674 ZNF774 PTGES3L RP11-437B10.1 FAM227A NUTM2D XRRA1 CRYBB2P1 REDIC1 HYKK GLIPR1L2 RP5-916O11.3 RP11-474D14.2 CATSPER2 SLC27A5 RP11-157K17.5 ACSM2A CDH8 CEP112
HNRNPRP1 TSPAN19 LTO1 CACNG8 GADL1 LCN15 CYB5R5 NOTCH2NLA PRXL2C ACKR2 POC1B PBX1 ZNF519 ATXN3 RRP8 TET1 TEX9 ABRAXAS1 FBXL2 RP11-307A17.2 SBF2 OR7D2 NBPF9 TMEM67 ZNF37A
RP11-568G11.4 NPAP1 SNX32 PDE6A ATP5PDP4 CATSPERG DNAL1 GALR1 AMER2 CYB5R4 RASGEF1B CIBAR1P2 CCDC32 ATF7IP2 GABPB2 AC004813.1 PCDHB1 TBC1D12 HMGB1P8 RP11-74M13.4 DYDC2 TMEM236 LHX4 ESRRG RP11-139K1.2
KCNJ5 ICA1L SLC28A2 ZSCAN5A NPM1P26 KIF6 RP11-494K3.2 GYG2P1 TACR2 ALG11 PGBD2 RP11-453N18.1 IGDCC3 AC079753.4 KIN FRMD4A B3GALT2 ZNF124 RP11-44D5.1 DNM3 TRIM44 MLANA CSMD3 ZNF382 IYD
HELB C2orf81 AL023806.1 MACROD2 GVINP1 RAD51D ZNF665 ZNF891 NPIPB4 RP11-507M3.1 SLC25A16 CCL22 SHANK1 CFAP221 OR7E94P AMD1P4 SHC4 WHAMMP2 ZNF557 UVRAG NBPF2P FGF5 NUDT13 ITK LETM2
TPTE2P2 CCR4 RP11-484L7.2 BEST1 RP11-332O19.2 PRDX3P1 AC131263.1 HSD17B2 PLEKHA5 NXNL2 AC073065.3 SLC2A3 RP11-117N2.2 SPATA31G1 AC083899.1 FAM9B C12orf76 ZNF713 KCNE4 AC017081.1 AC017081.3 RFTN2 WHAMMP3 ABCA9 AGO3
KCNV1 CYP27C1 GALNT16 IL40 SMG1P7 ABCC9 ZNF670-ZNF695 NEK10 SUCLG2P4 PPIAL4E MTO1 NDUFA3P2 TAC4 SLC1A6 ASPA RP11-568K15.1 DRC5 GPR155 RGR RP11-386I23.1 RP5-1000K24.2 TMEM52B RYR3 MGAT4EP RP11-226E21.4

Transcription factor: ZNF487 (zinc finger protein 487)
